CC2D1A (coiled-coil and C2 domain containing 1A)
Homo sapiens, ChEA3 tissue library, innate immunity

Content: genes co-expressed with the factor in samples of this tissue

Co-expressed genes (300):
UNC13D, ANKRD13D, DGKZ, RABL6, GRK2, MAP4K2, ABHD8, SH3BP1, PKN1, PRR12, PITPNM1, TADA3, EPN1, AP2A1, SSH3, CSNK1G2, ZBTB7B, TRAPPC12, GIT1, INO80E, FKBP8, PIP5K1C, USP20, PICK1, ZNF219,
SUFU, TMEM94, WAS, ZYX, ATG9A, ZNF768, SPINT1, TSC22D4, CORO1B, KIAA2013, TBC1D10B, LDB1, SPHK2, WIPI2, PNPLA6, ATP6V0C, GNAI2, DBP, CPSF1, LRCH4, PXN, CTBP1, DCAF15, APOBR, TAB1,
SH2B1, CAPN1, MYO1F, ARHGEF1, INPPL1, FLYWCH1, HDAC5, PTPA, TLE5, TNK2, RNPEPL1, PRKCSH, NCKAP5L, PPP1R16A, TACC3, SCAMP4, BTBD2, RANBP3, FCHO1, POLD1, RXRA, SPI1, DENND1C, PCP2, CSK,
MYPOP, LONP1, IRF3, INTS1, C2CD2L, NPRL3, WDTC1, NFIC, LYL1, UBAC1, TNRC18, RNF44, TRAF7, CABIN1, KLHDC3, SLX4, REEP4, HSPB1, NLRX1, BRICD5, ZNF385A, CRTC1, RGL2, NACC1, FCSK,
ZNF865, CLCN7, PLCB2, GIPC1, RAB11B, MIR1199, PRKACA, SIPA1, SH3BP5L, SSBP4, PGP, MAZ, IQSEC2, ARHGEF18, ZFYVE19, FNDC10, FHIP2B, ACTN4, FZD2, STXBP2, PEX6, CARD9, IMPDH1, ACSF2, SYMPK,
ZNF362, ENTPD6, DOK1, SART1, TBC1D22A, PLOD1, MAP3K11, CTDNEP1, LRRC45, TCHP, EPS8L1, FCHSD1, DNM2, RIN1, MEN1, GNB2, SLC38A10, STRADA, SLC27A1, TTC7A, CAMTA2, HMG20B, RFX1, PRR14, PPM1F,
PLCB3, SLC12A9, PIGQ, MAP1S, ERCC2, GMIP, TRIM8, CCDC88B, NELFB, MGRN1, KLHL17, AGPAT2, RREB1, BORCS6, PPP6R1, TECPR1, TEF, MYO18A, CIC, MBOAT7, NAGPA, G6PD, BCKDK, TMEM102, RNF208,
PPP6R2, KCNAB2, PEX14, MOSPD3, D2HGDH, SLC9A1, AGPAT1, CEBPA, PTGES2, CTB-50L17.10, DAGLB, GRK6, DENND4B, PSTPIP1, LZTS2, SIN3B, TUBGCP2, TAF10, NR2F6, TSPAN17, EHMT2, TMEM129, ANXA11, LRP10, XYLT2,
DOK2, HDAC10, RFNG, ITPK1, RAB1B, TBCD, SAP25, OXER1, RNF166, NCKIPSD, FAM78A, NATD1, ZNF444, STK32C, DEF8, PRAM1, HTT, SAC3D1, GPR137, WWP2, GTF2IP13, AP2M1, KCNK6, NECAB3, ZNF467,
PPP1R12C, PACS1, SNAPC4, UBE2M, FMNL1, GIGYF1, KLHL22, YPEL4, PWWP2B, GLI4, TK2, SPR, ST14, PLXNB2, ATP2A3, SEC16A, ZFTRAF1, PELI3, EML3, SCAP, NUTM2B, TAOK2, AVPI1, GAS2L1, EIF2AK1,
MGAT4B, ALDH16A1, BAP1, MAP2K7, TGFB1, MRPL34, MNT, ATG2A, DNAJC5, NPEPL1, SASH3, ROGDI, ARAP1, ATG4B, CLN3, CCDC106, KMT5C, MED24, PDE1B, NCOR2, ARHGAP9, CAPS, PPP1R9B, RASSF7, PHF12,
SF3A2, QTGAL, PDLIM7, PPP1R35, IRF2BP1, PHETA1, SNX33, AC005077.14, TSKS, TMEM91, NISCH, TMEM259, FBXL19, NUTM2D, MROH6, PACS2, ASPSCR1, TYK2, CUL9, CNTROB, ADAM15, PGAP6, BCL7C, CLPTM1, ATF6B
